PD 161570
Homo sapiens, Probes & Drugs

Targets (19):
- EGFR (epidermal growth factor receptor): biochemical pActivity 6.41
- PRKCB (protein kinase C beta): biochemical pActivity 4.64
- PRKCD (protein kinase C delta): biochemical pActivity 4.64
- PRKCA (protein kinase C alpha): biochemical pActivity 4.64
- PRKCZ (protein kinase C zeta): biochemical pActivity 4.64
- FGFR3 (fibroblast growth factor receptor 3): biochemical pActivity 7.32
- PDGFRB (platelet derived growth factor receptor beta): biochemical pActivity 6.4
- PRKD1 (protein kinase D1): biochemical pActivity 4.64
- PRKCQ (protein kinase C theta): biochemical pActivity 4.64
- PDGFRA (platelet derived growth factor receptor alpha): biochemical pActivity 6.4
- PRKCH (protein kinase C eta): biochemical pActivity 4.64
- PRKCG (protein kinase C gamma): biochemical pActivity 4.64
- FGFR1 (fibroblast growth factor receptor 1): biochemical pActivity 7.32
- PRKCI (protein kinase C iota): biochemical pActivity 4.64
- FGFR2 (fibroblast growth factor receptor 2): biochemical pActivity 7.32
- PRKD3 (protein kinase D3): biochemical pActivity 4.64
- FGFR4 (fibroblast growth factor receptor 4): biochemical pActivity 7.32
- PRKCE (protein kinase C epsilon): biochemical pActivity 4.64
- SRC (SRC proto-oncogene, non-receptor tyrosine kinase): biochemical pActivity 7.36
